Organism: Homo sapiens
Source: GTRD 20.06 (part 2 of 6)
Method: at least one ChIP-seq meta-cluster of the factor in the promoter, -1000 to +100 bp from the transcription start site

Bound genes, continued:
CDC42EP5, CDC42P1, CDC42SE1, CDC42SE2, CDC45, CDC50A, CDC7, CDC73, CDCA2, CDCA3, CDCA4, CDCA5, CDCA7, CDCA7L, CDCP2, CDH1, CDH11, CDH15, CDH17, CDH22, CDH23, CDH24, CDH5, CDH8, CDHR1,
CDHR2, CDHR3, CDIP1, CDIPT, CDIPTOSP, CDK11A, CDK11B, CDK12, CDK13, CDK14, CDK15, CDK16, CDK17, CDK19, CDK2, CDK20, CDK2AP1, CDK4, CDK5, CDK5P1, CDK5R1, CDK5RAP1, CDK5RAP2, CDK5RAP3, CDK6,
CDK6-AS1, CDK9, CDKAL1, CDKL1, CDKL3, CDKL4, CDKN1A, CDKN1B, CDKN1C, CDKN2A, CDKN2AIP, CDKN2B-AS1, CDKN2C, CDKN2D, CDNF, CDON, CDPF1, CDR2, CDR2-DT, CDRT15P3, CDRT4, CDSN, CDV3, CDYL, CDYL-AS1,
CDYL2, CEACAM1, CEACAM19, CEACAM21, CEACAM22P, CEACAM7, CEACAMP10, CEBPA, CEBPA-DT, CEBPB-AS1, CEBPD, CEBPG, CECR2, CECR3, CEL, CELA3B, CELF1, CELF2, CELF5, CELF6, CELSR1, CELSR2, CELSR3, CEMIP, CEMIP2,
CEMP1, CENATAC, CENPB, CENPBD1P, CENPC, CENPF, CENPH, CENPL, CENPM, CENPN, CENPO, CENPP, CENPQ, CENPS, CENPS-CORT, CENPT, CENPU, CENPV, CENPW, CEP104, CEP112, CEP120, CEP128, CEP135, CEP152,
CEP170, CEP19, CEP192, CEP20, CEP250, CEP290, CEP295, CEP350, CEP41, CEP43, CEP44, CEP55, CEP57, CEP57L1, CEP63, CEP68, CEP76, CEP78, CEP83, CEP83-DT, CEP85, CEP85L, CEP89, CEP95, CERCAM,
CERK, CEROX1, CERS1, CERS2, CERS5, CERS6, CERT1, CES2, CETN3, CETN3-AS1, CFAP100, CFAP119, CFAP157, CFAP161, CFAP184, CFAP20, CFAP206, CFAP20DC, CFAP210, CFAP221, CFAP251, CFAP276, CFAP298, CFAP298-TCP10L, CFAP300,
CFAP410, CFAP418, CFAP418-AS1, CFAP43, CFAP44, CFAP45, CFAP46, CFAP53, CFAP54, CFAP58, CFAP58-DT, CFAP61, CFAP65, CFAP65-AS1, CFAP68, CFAP73, CFAP74, CFAP77, CFAP92, CFAP96, CFAP97, CFAP99, CFB, CFDP1, CFH,
CFL1, CFL1P1, CFL2, CFLAR, CFLAR-AS1, CFP, CGAS, CGB7, CGGBP1, CGN, CGREF1, CGRRF1, CH25H, CHAC1, CHAF1A, CHAMP1, CHAT, CHCHD1, CHCHD10, CHCHD2P1, CHCHD3, CHCHD4P5, CHCHD6, CHCHD7, CHCT1,
CHD1, CHD2, CHD3, CHD4, CHD5, CHD6, CHD7, CHD9, CHEK1, CHEK2, CHERP, CHFR, CHI3L2, CHIC2, CHILL1, CHIT1, CHKA, CHKB, CHKB-CPT1B, CHKB-DT, CHLSN, CHML, CHMP1A, CHMP1B, CHMP2A,
CHMP2B, CHMP3-AS1, CHMP4B, CHMP5, CHMP6, CHMP7, CHN1, CHN2, CHPF, CHPF2, CHPT1, CHRAC1, CHRM1-AS1, CHRM2, CHRM3, CHRNA1, CHRNA10, CHRNA3, CHRNA4, CHRNA5, CHRNB2, CHRNE, CHROMR, CHST1, CHST10,
CHST11, CHST15, CHST2, CHST6, CHST7, CHST8, CHSY1, CHTF18, CHTF8, CHURC1, CHURC1-FNTB, CIAO1, CIAO2A, CIAO2B, CIAO3, CIB1, CIBAR1, CIBAR1-DT, CIC, CIDEB, CIDECP1, CIITA, CILK1, CILP2, CIMAP1A,
CIMAP1C, CIMAP1D, CIMAP3, CIMIP1, CIMIP2B, CIMIP2C, CIMIP4, CIMIP6, CINP, CIP2A, CIPC, CIRBP, CIROZ, CIRSR, CISD1, CISD2, CISD3, CISH, CISTR, CITED1, CITED2, CIZ1, CKAP2, CKAP2-DT, CKAP2L,
CKAP5, CKB, CKLF, CKLF-CMTM1, CKMT2-AS1, CKS2, CLASP1, CLASP2, CLASRP, CLC, CLCA4-AS1, CLCN2, CLCN3, CLCN4, CLCN6, CLCNKA, CLDN10, CLDN12, CLDN14, CLDN14-AS1, CLDN15, CLDN2, CLDN23, CLDN3, CLDN4,
CLDN5, CLDN6, CLDN7, CLDND1, CLDND2, CLEC10A, CLEC12A, CLEC16A, CLEC2B, CLEC2D, CLEC3B, CLEC4GP1, CLEC4OP, CLEC7A, CLGN, CLHC1, CLIC1, CLIC2, CLIC3, CLIC4, CLIC5, CLINT1, CLIP1, CLIP2, CLK1,
CLK2, CLK3, CLMAT3, CLMB, CLN3, CLN5, CLN6, CLN8, CLN8-AS1, CLNK, CLNS1A, CLP1, CLPB, CLPP, CLPS, CLPSL2, CLPTM1, CLPTM1L, CLPX, CLSPN, CLSTN1, CLSTN3, CLTB, CLTC, CLU,
CLUH, CLUHP3, CLVS1, CLVS2, CLXN, CLYBL, CMAHP, CMAS, CMC1, CMC2, CMC4, CMIP, CMKLR2, CMPK2, CMTM3, CMTM4, CMTM5, CMTM7, CMTM8, CMTR1, CNBD2, CNDP2, CNEP1R1, CNGA1, CNGA4,
CNIH1, CNIH2, CNIH3, CNIH3-AS2, CNIH4, CNKSR1, CNKSR2, CNKSR3, CNN2P10, CNNM2, CNNM3, CNNM4, CNOT10, CNOT12, CNOT2, CNOT4, CNOT6, CNOT6L, CNOT7, CNOT8, CNOT9, CNP, CNPPD1, CNPY3, CNR2,
CNRIP1, CNTLN, CNTN2, CNTN4, CNTN5, CNTNAP2, CNTRL, CNTROB, COA1, COA4, COA5, COA6, COA6-AS1, COA7, COA8, COASY, COBLL1, COCH, COG1, COG2, COG3, COG5, COG6, COG8, COL11A1,
COL13A1, COL18A1, COL19A1, COL1A1, COL1A2, COL20A1, COL21A1, COL24A1, COL25A1, COL2A1, COL4A1, COL4A2-AS2, COL4A3, COL4A4, COL6A1, COL6A2, COL6A3, COL6A4P1, COL6A5, COL8A1, COL9A2, COLCA1, COLEC10, COLGALT1, COLGALT2,
COMMD1, COMMD10, COMMD3, COMMD3-BMI1, COMMD5, COMMD6, COMMD7, COMMD9, COMP, COMT, COMTD1, COP1, COPA, COPB1, COPB2, COPB2-DT, COPG1, COPG2, COPRS, COPS2, COPS3, COPS4, COPS5, COPS6, COPS7A,
COPS7B, COPS8, COPS8-DT, COPS9, COPZ1, COQ10A, COQ3, COQ6, COQ8A, COQ8B, CORO1A, CORO1B, CORO1C, CORO2A, CORO2B, CORO6, CORO7, CORO7-PAM16, COSMOC, COTL1, COX10, COX10-DT, COX11, COX15, COX16,
COX19, COX20, COX4I1, COX4I1P2, COX5A, COX5B, COX6A1, COX6CP5, COX7A2, COX7A2L, COX7B, COXFA4, CP, CPA1, CPA3, CPAMD8, CPAP, CPD, CPE, CPEB2, CPEB2-DT, CPEB3, CPEB4, CPED1, CPLANE2,
CPLX1, CPM, CPNE1, CPNE2, CPNE3, CPNE4, CPNE5, CPNE8, CPOX, CPPED1, CPQ, CPS1-IT1, CPSF1, CPSF2, CPSF3, CPSF4, CPSF6, CPSF7, CPT1A, CPT2, CPTP, CPXM1, CR1, CR2, CRABP1,
CRABP2, CRACD, CRACR2A, CRACR2B, CRADD, CRADD-AS1, CRAMP1, CRAT, CRAT37, CRBN, CRCP, CREB1, CREB3, CREB3L1, CREB3L2, CREB3L2-AS1, CREB3L3, CREB3L4, CREBBP, CREBL2, CREBRF, CREBZF, CREG2, CRELD1, CRELD2,
CREM, CRHR2, CRIM1, CRIM1-DT, CRIP1, CRIP2, CRIPT, CRISPLD2, CRK, CRKL, CRLF1, CRLF2, CRLF3, CRLS1, CRMP1, CRNKL1, CROCC, CROCCP2, CROCCP3, CROT, CRPPA, CRPPA-AS1, CRTAP, CRTC1, CRTC2,
CRTC3, CRTC3-AS1, CRX, CRY1, CRY2, CRYAB, CRYBA2, CRYBB1, CRYBG1, CRYBG3, CRYGN, CRYL1, CRYM, CRYZ, CRYZL1, CSAD, CSAG4, CSDE1, CSE1L, CSE1L-DT, CSF1, CSF1R, CSF2, CSF3R, CSGALNACT1,
CSGALNACT1-AS1, CSGALNACT2, CSGALNACT2-DT, CSK, CSKMT, CSMD2, CSN1S1, CSN3, CSNK1A1, CSNK1D, CSNK1E, CSNK1G1, CSNK1G2, CSNK1G3, CSNK2A1, CSNK2A2, CSNK2B, CSPG5, CSPP1, CSRNP1, CSRNP2, CSRNP3, CSRP1, CSRP1-AS1, CSRP2,
CST5, CST7, CST9, CSTB, CSTF1, CSTF2T, CT45A11P, CT62, CT66, CT70, CT75, CTAGE10P, CTB-30L5.1, CTBP1, CTBP1-AS, CTBP1-DT, CTBP2, CTBS, CTC1, CTCF, CTDP1, CTDP1-DT, CTDSP1, CTDSP2, CTDSPL,
CTDSPL2, CTH, CTHRC1, CTIF, CTNNA1, CTNNA2, CTNNAL1, CTNNB1, CTNNBIP1, CTNNBL1, CTNND2, CTNS, CTPS1, CTR9, CTRB2, CTRC, CTSA, CTSB, CTSC, CTSD, CTSE, CTSF, CTSG, CTSH, CTSK,
CTSL, CTSS, CTSW, CTSZ, CTTN, CTTNBP2, CTU1, CTU2, CUEDC1, CUEDC2, CUL1, CUL2, CUL3, CUL4A, CUL4B, CUL5, CUL7, CUL9, CUTA, CUTALP, CUTC, CUX1, CWC22, CWC25, CWF19L1,
CWF19L2, CXCL1, CXCL14, CXCL16, CXCR3, CXCR4, CXorf38, CXorf49C, CXorf58, CXXC1, CXXC5, CYB561, CYB561A3, CYB561D1, CYB5A, CYB5B, CYB5D1, CYB5R1, CYB5R2, CYB5R3, CYB5R5, CYBA, CYBB, CYBC1, CYBRD1,
CYC1, CYCS, CYFIP1, CYFIP2, CYGB, CYLD, CYMP-AS1, CYP17A1, CYP17A1-AS1, CYP1A1, CYP1B1, CYP1B1-AS1, CYP20A1, CYP24A1, CYP26A1, CYP26B1, CYP27A1, CYP27C1, CYP2C8, CYP2E1, CYP2R1, CYP2T1P, CYP2U1, CYP2U1-AS1, CYP2W1,
CYP39A1, CYP3A51P, CYP46A1, CYP4B1, CYP4F12, CYP4F2, CYP4F35P, CYP4F36P, CYP4F8, CYP4V2, CYP51A1, CYP51A1-AS1, CYREN, CYRIA, CYRIB, CYTH1, CYTH2, CYTH4, CYTIP, CYTL1, CYTOR, CZIB, CZIB-DT, D2HGDH, DAAM1,
DAB1, DAB2, DAB2IP, DACT1, DACT3, DACT3-AS1, DAD1, DAG1, DAGLB, DALRD3, DANCR, DAP, DAP3, DAPK1, DAPK2, DAPK3, DAPP1, DARS1-AS1, DAXX, DAZAP1, DAZAP2, DBF4, DBI, DBIL5P, DBIL5P2,
DBN1, DBNDD1, DBNDD2, DBNL, DBP, DBR1, DBX2, DCAF11, DCAF12, DCAF15, DCAF16, DCAF17, DCAF5, DCAF6, DCAF7, DCAF8, DCAF8-DT, DCAKD, DCDC1, DCDC2C, DCK, DCLK2, DCLK3, DCLRE1A, DCLRE1B,
DCLRE1C, DCN, DCP1A, DCP1B, DCPH1, DCT, DCTD, DCTN1, DCTN2, DCTN4, DCTN5, DCTN6, DCTN6-DT, DCTPP1, DCUN1D1, DCUN1D2, DCUN1D3, DCUN1D4, DCXR, DCXR-DT, DDA1, DDAH2, DDB1, DDB2, DDHD1,
DDHD1-DT, DDHD2, DDI2, DDIAS, DDIT3, DDIT4, DDN, DDR1, DDR2, DDX1, DDX10, DDX11, DDX11-AS1, DDX17, DDX18, DDX19B, DDX21, DDX23, DDX25, DDX27, DDX31, DDX39B, DDX3X, DDX4, DDX41,
DDX42, DDX46, DDX5, DDX50, DDX51, DDX55, DDX6, DDX60L, DEAF1, DECR1, DECR2, DEDD, DEF6, DEF8, DEFB115, DEGS1, DEGS2, DEK, DELE1, DEMA1, DENND10, DENND11, DENND1A, DENND1B, DENND1C,
DENND2A, DENND2B, DENND2D, DENND3, DENND3-AS1, DENND4A, DENND4B, DENND4C, DENND5A, DENND6A, DENND6A-DT, DENND6B, DENR, DEPDC5, DEPP1, DEPTOR, DERA, DERL1, DERL2, DERL3, DES, DESI1, DESI2, DFFA, DFFB,
DGAT1, DGAT2, DGAT2-DT, DGCR2, DGCR6L, DGCR8, DGKA, DGKB, DGKD, DGKE, DGKG, DGKH, DGKI, DGKQ, DGKZ, DGLUCY, DGUOK, DHCR24, DHCR7, DHCR7-DT, DHDDS, DHDH, DHFR, DHFR2, DHODH,
DHPS, DHRS11, DHRS12, DHRS13, DHRS3, DHRS4, DHRS4-AS1, DHRS4L1, DHRS4L2, DHRS7, DHRS7B, DHRS7C, DHRS9, DHTKD1, DHX15, DHX29, DHX30, DHX33, DHX34, DHX36, DHX37, DHX38, DHX40, DHX57, DHX8,
DHX9, DIABLO, DIAPH1, DIAPH1-AS1, DIAPH3, DICER1, DICER1-AS1, DIDO1, DIO2, DIP2A, DIP2C, DIP2C-AS1, DIPK1B, DIPK2A, DIRC3, DIS3, DIS3L, DIS3L-AS1, DIS3L2, DISC1, DISP2, DISP3, DIXDC1, DKC1, DKFZP434A062,
DKK3, DKKL1, DLAT, DLC1, DLD, DLEU2, DLG1, DLG1-AS1, DLG2, DLG3, DLG5, DLGAP2, DLGAP2-AS1, DLGAP3, DLGAP4, DLGAP4-AS1, DLGAP5, DLK1, DLL1, DLL3, DLST, DLX1, DLX2, DLX2-DT, DLX3,
DLX4, DLX6, DMAC2L, DMAP1, DMBT1L1, DMD, DMGDH, DMKN, DMTF1, DMTF1-AS1, DMTN, DMWD, DMXL1, DMXL2, DNA2, DNAAF1, DNAAF10, DNAAF3, DNAAF5, DNAAF8, DNAAF9, DNAH11, DNAH12, DNAH14, DNAH2,
DNAH7, DNAH9, DNAI1, DNAI3, DNAI7, DNAJA2, DNAJA2-DT, DNAJA3, DNAJB1, DNAJB11, DNAJB12, DNAJB14, DNAJB2, DNAJB5, DNAJB5-DT, DNAJB6, DNAJB8, DNAJC1, DNAJC10, DNAJC12, DNAJC13, DNAJC14, DNAJC15, DNAJC17, DNAJC18,
DNAJC19, DNAJC2, DNAJC21, DNAJC24, DNAJC27, DNAJC27-AS1, DNAJC28, DNAJC3, DNAJC3-DT, DNAJC4, DNAJC5, DNAJC6, DNAJC7, DNAJC9-AS1, DNAL4, DNASE1, DNASE1L3, DNER, DNHD1, DNM1, DNM1L, DNM2, DNM3, DNMBP, DNMT1,
DNMT3A, DNMT3B, DNPEP, DNPEP-AS1, DNPH1, DNTTIP1, DNTTIP2, DOC2A, DOC2B, DOCK1, DOCK10, DOCK11, DOCK2, DOCK3, DOCK5, DOCK6, DOCK7, DOCK7-DT, DOCK8, DOCK9, DOHH, DOK1, DOK2, DOK3, DOK7,
DOLK, DONSON, DOP1A, DOP1B, DOT1L, DPAGT1, DPCD, DPEP1, DPEP2, DPF1, DPH1, DPH5, DPH5-DT, DPH6, DPH6-DT, DPH7, DPM1, DPM2, DPP10, DPP10-AS1, DPP4, DPP8, DPP9, DPP9-AS1, DPRXP6,
DPY19L1, DPY19L2, DPY19L3, DPY19L3-DT, DPY19L4, DPYD, DPYSL2, DPYSL3, DPYSL5, DR1, DRAM1, DRAM2, DRAP1, DRC1, DRC10, DRC12, DRC2, DRC3, DRC4, DRC8, DRC9, DRD1, DRD2, DRD4, DRG1,
DRG2, DRGX, DROSHA, DSC2, DSCC1, DSE, DSP, DSP-AS1, DST, DSTN, DSTNP2, DSTYK, DTD1, DTD2, DTL, DTNA, DTNA-AS1, DTNB, DTNBP1, DTWD1, DTWD2, DTX2, DTX3, DTX3L, DTYMK,
DUS1L, DUS2, DUS3L, DUS4L, DUSP1, DUSP10, DUSP11, DUSP13B, DUSP14, DUSP15, DUSP16, DUSP18, DUSP19, DUSP2, DUSP22, DUSP23, DUSP28, DUSP4, DUSP6, DUT, DUT-AS1, DUX4, DUX4L17, DVL2, DVL3,
DXO, DYDC2, DYM, DYM-AS1, DYNAP, DYNC1H1, DYNC1I2, DYNC1LI2, DYNC1LI2-DT, DYNC2H1, DYNC2I1, DYNC2I2, DYNLL1, DYNLL2-DT, DYNLRB1, DYNLRB2, DYNLT1, DYNLT2, DYNLT2B, DYNLT4, DYNLT5, DYRK1A, DYRK1B, DYRK2, DYRK3,
DYRK3-AS1, DYRK4, DYSF, DZANK1, DZIP1, DZIP1L, DZIP3, E2F3, E2F4, E2F5, E2F6, E2F8, E4F1, EAF2, EAPP, EARS2, EBF1, EBF2, EBF3, EBF4, EBI3, EBLN3P, EBPL, ECD, ECE1,
ECE2, ECEL1, ECHDC2, ECHS1, ECI1, ECI2, ECI2-DT, ECPAS, ECT2, EDC3, EDC4, EDDM13, EDEM2, EDEM3, EDIL3, EDN2, EDNRA, EDRF1, EDRF1-DT, EEA1, EED, EEF1A1, EEF1A1P23, EEF1A1P35, EEF1A1P39,
EEF1A2, EEF1AKMT1, EEF1AKMT2, EEF1AKMT3, EEF1D, EEF1G, EEF2K, EEFSEC, EEIG1, EEIG2, EEPD1, EFCAB10, EFCAB11, EFCAB13, EFCAB14, EFCAB5, EFCAB6, EFCAB6-DT, EFCAB7, EFCC1, EFEMP2, EFHB, EFHC1, EFHC2, EFHD1,
EFHD2, EFL1, EFNA1, EFNA2, EFNA3, EFNA5, EFNB1, EFNB2, EFR3A, EFTUD2, EGFL7, EGFR, EGLN2, EGOT, EGR1, EGR2, EGR3, EGR4, EHBP1, EHBP1-AS1, EHBP1L1, EHD1, EHD2, EHD3, EHHADH,
EHMT1, EHMT2, EHMT2-AS1, EI24, EID1, EIF1, EIF1AD, EIF1AX-AS1, EIF1B, EIF2A, EIF2AK1, EIF2AK3, EIF2AK3-DT, EIF2AK4, EIF2B1, EIF2B2, EIF2B3, EIF2B4, EIF2B5, EIF2D, EIF2S3, EIF3B, EIF3D, EIF3E, EIF3F,
EIF3G, EIF3I, EIF3K, EIF3KP1, EIF3L, EIF3LP2, EIF3M, EIF4A1, EIF4A1P4, EIF4A2, EIF4A3, EIF4E, EIF4E2, EIF4E2P1, EIF4E3, EIF4EBP1, EIF4EBP2, EIF4EBP3, EIF4ENIF1, EIF4G1, EIF4G2, EIF4G3, EIF4H, EIF5, EIF5A,
EIF5B, EIF6, EIPR1, ELAC2, ELANE, ELAPOR1, ELAPOR2, ELAVL1, ELF1, ELF2, ELF3, ELF4, ELF5, ELFN1-AS1, ELK1, ELK3, ELL, ELL2, ELL3, ELMO1, ELMO2, ELMOD2, ELN, ELN-AS1, ELOA,
ELOB, ELOC, ELOVL1, ELOVL2-AS1, ELOVL3, ELOVL5, ELOVL6, ELOVL7, ELP2, ELP3, ELP4, ELP6, EMB, EMBP1, EMC1, EMC2, EMC3, EMC4, EMC6, EMC8, EMC9, EMD, EME1, EME2, EMG1,
EMG1-1, EMID1, EMILIN1, EMILIN2, EMILIN3, EML1, EML2, EML3, EML4, EML4-AS1, EML5, EML6, EMP1, EMP3, EMSY, EMSY-DT, EMX1, EMX2, EMX2OS, EN2, EN2-DT, ENAH, ENAM, ENC1, ENDOV,
ENG, ENGASE, ENHO, ENKD1, ENKUR, ENO1, ENO1-AS1, ENO2, ENO3, ENOPH1, ENOSF1, ENOX1, ENOX2, ENPP1, ENPP2, ENPP3, ENSA, ENSG00000004866, ENSG00000063587, ENSG00000064489, ENSG00000103472, ENSG00000105793, ENSG00000111671, ENSG00000111780, ENSG00000112541,
ENSG00000115239, ENSG00000116957, ENSG00000119812, ENSG00000120341, ENSG00000120709, ENSG00000124224, ENSG00000124593, ENSG00000133961, ENSG00000137843, ENSG00000139323, ENSG00000140650, ENSG00000141858, ENSG00000142539, ENSG00000145391, ENSG00000145979, ENSG00000146521, ENSG00000150526, ENSG00000151067, ENSG00000151327, ENSG00000154874, ENSG00000156273, ENSG00000158169, ENSG00000158747, ENSG00000159216, ENSG00000159239,
ENSG00000159712, ENSG00000163156, ENSG00000163602, ENSG00000164616, ENSG00000165121, ENSG00000166272, ENSG00000166848, ENSG00000168852, ENSG00000169084, ENSG00000169093, ENSG00000170647, ENSG00000170919, ENSG00000171570, ENSG00000172974, ENSG00000174408, ENSG00000174840, ENSG00000175170, ENSG00000175779, ENSG00000176124, ENSG00000176510, ENSG00000176659, ENSG00000176700, ENSG00000176912, ENSG00000176933, ENSG00000177337,
ENSG00000177418, ENSG00000178081, ENSG00000178636, ENSG00000178882, ENSG00000179038, ENSG00000179082, ENSG00000179277, ENSG00000179342, ENSG00000179979, ENSG00000180385, ENSG00000180610, ENSG00000181135, ENSG00000181222, ENSG00000181741, ENSG00000182109, ENSG00000182257, ENSG00000182621, ENSG00000182814, ENSG00000184220, ENSG00000185168, ENSG00000186184, ENSG00000186301, ENSG00000186369, ENSG00000186448, ENSG00000186543,
ENSG00000186676, ENSG00000186854, ENSG00000188002, ENSG00000188086, ENSG00000188185, ENSG00000188365, ENSG00000188707, ENSG00000196096, ENSG00000196295, ENSG00000196605, ENSG00000196741, ENSG00000196826, ENSG00000197099, ENSG00000197182, ENSG00000197536, ENSG00000197912, ENSG00000197943, ENSG00000198106, ENSG00000198277, ENSG00000198580, ENSG00000198923, ENSG00000198948, ENSG00000199622, ENSG00000199880, ENSG00000200084,
ENSG00000200895, ENSG00000202360, ENSG00000203307, ENSG00000203321, ENSG00000203416, ENSG00000203435, ENSG00000203441, ENSG00000203648, ENSG00000203706, ENSG00000203709, ENSG00000203761, ENSG00000203804, ENSG00000204003, ENSG00000204055, ENSG00000204060, ENSG00000204365, ENSG00000204403, ENSG00000204434, ENSG00000204584, ENSG00000204685, ENSG00000204709, ENSG00000204872, ENSG00000205534, ENSG00000205579, ENSG00000205622,
ENSG00000205625, ENSG00000206120, ENSG00000206145, ENSG00000206417, ENSG00000206549, ENSG00000206828, ENSG00000211678, ENSG00000212127, ENSG00000213025, ENSG00000213061, ENSG00000213078, ENSG00000213108, ENSG00000213110, ENSG00000213144, ENSG00000213148, ENSG00000213160, ENSG00000213205, ENSG00000213391, ENSG00000213438, ENSG00000213839, ENSG00000213866, ENSG00000213904, ENSG00000213962, ENSG00000214121, ENSG00000214145,
ENSG00000214264, ENSG00000214265, ENSG00000214288, ENSG00000214318, ENSG00000214439, ENSG00000214559, ENSG00000214646, ENSG00000214875, ENSG00000214900, ENSG00000214999, ENSG00000215086, ENSG00000215105, ENSG00000215154, ENSG00000215158, ENSG00000215177, ENSG00000215263, ENSG00000215283, ENSG00000215440, ENSG00000215447, ENSG00000215448, ENSG00000215452, ENSG00000215464, ENSG00000215478, ENSG00000215483, ENSG00000215720,
ENSG00000215790, ENSG00000215811, ENSG00000215838, ENSG00000215878, ENSG00000215900, ENSG00000216307, ENSG00000216412, ENSG00000216621, ENSG00000216721, ENSG00000216775, ENSG00000216859, ENSG00000217488, ENSG00000217539, ENSG00000217680, ENSG00000217786, ENSG00000217801, ENSG00000218018, ENSG00000218180, ENSG00000218418, ENSG00000218586, ENSG00000219329, ENSG00000219392, ENSG00000219491, ENSG00000219532, ENSG00000219565,
ENSG00000219891, ENSG00000219926, ENSG00000220030, ENSG00000220139, ENSG00000220256, ENSG00000220347, ENSG00000220378, ENSG00000220412, ENSG00000220506, ENSG00000220695, ENSG00000220804, ENSG00000220871, ENSG00000221031, ENSG00000221562, ENSG00000223282, ENSG00000223393, ENSG00000223452, ENSG00000223473, ENSG00000223475, ENSG00000223485, ENSG00000223495, ENSG00000223508, ENSG00000223544, ENSG00000223571, ENSG00000223635,
ENSG00000223650, ENSG00000223723, ENSG00000223725, ENSG00000223734, ENSG00000223741, ENSG00000223745, ENSG00000223799, ENSG00000223813, ENSG00000223935, ENSG00000224032, ENSG00000224078, ENSG00000224086, ENSG00000224093, ENSG00000224157, ENSG00000224162, ENSG00000224167, ENSG00000224187, ENSG00000224188, ENSG00000224208, ENSG00000224235, ENSG00000224273, ENSG00000224311, ENSG00000224321, ENSG00000224358, ENSG00000224367,
ENSG00000224400, ENSG00000224407, ENSG00000224411, ENSG00000224418, ENSG00000224441, ENSG00000224467, ENSG00000224505, ENSG00000224570, ENSG00000224579, ENSG00000224611, ENSG00000224614, ENSG00000224616, ENSG00000224647, ENSG00000224685, ENSG00000224783, ENSG00000224807, ENSG00000224886, ENSG00000224897, ENSG00000224916, ENSG00000224963, ENSG00000225039, ENSG00000225138, ENSG00000225173, ENSG00000225176, ENSG00000225205,
ENSG00000225216, ENSG00000225398, ENSG00000225407, ENSG00000225413, ENSG00000225422, ENSG00000225510, ENSG00000225511, ENSG00000225513, ENSG00000225675, ENSG00000225681, ENSG00000225715, ENSG00000225720, ENSG00000225739, ENSG00000225741, ENSG00000225742, ENSG00000225746, ENSG00000225760, ENSG00000225774, ENSG00000225806, ENSG00000225808, ENSG00000225813, ENSG00000225850, ENSG00000225858, ENSG00000225864, ENSG00000225879,
ENSG00000225880, ENSG00000225885, ENSG00000225914, ENSG00000225938, ENSG00000225969, ENSG00000225975, ENSG00000225979, ENSG00000225981, ENSG00000226032, ENSG00000226074, ENSG00000226193, ENSG00000226200, ENSG00000226212, ENSG00000226213, ENSG00000226233, ENSG00000226239, ENSG00000226243, ENSG00000226314, ENSG00000226329, ENSG00000226386, ENSG00000226419, ENSG00000226435, ENSG00000226440, ENSG00000226510, ENSG00000226577,
ENSG00000226604, ENSG00000226652, ENSG00000226659, ENSG00000226668, ENSG00000226801, ENSG00000226803, ENSG00000226819, ENSG00000226822, ENSG00000226853, ENSG00000226859, ENSG00000226864, ENSG00000226905, ENSG00000226942, ENSG00000226954, ENSG00000227014, ENSG00000227018, ENSG00000227028, ENSG00000227036, ENSG00000227038, ENSG00000227078, ENSG00000227081, ENSG00000227110, ENSG00000227141, ENSG00000227295, ENSG00000227304,
ENSG00000227363, ENSG00000227379, ENSG00000227397, ENSG00000227398, ENSG00000227438, ENSG00000227492, ENSG00000227493, ENSG00000227508, ENSG00000227540, ENSG00000227671, ENSG00000227710, ENSG00000227722, ENSG00000227775, ENSG00000227779, ENSG00000227813, ENSG00000227817, ENSG00000227838, ENSG00000227854, ENSG00000227910, ENSG00000227925, ENSG00000228007, ENSG00000228036, ENSG00000228043, ENSG00000228056, ENSG00000228111,
ENSG00000228144, ENSG00000228146, ENSG00000228154, ENSG00000228169, ENSG00000228174, ENSG00000228175, ENSG00000228236, ENSG00000228242, ENSG00000228274, ENSG00000228288, ENSG00000228323, ENSG00000228327, ENSG00000228340, ENSG00000228350, ENSG00000228393, ENSG00000228404, ENSG00000228430, ENSG00000228432, ENSG00000228485, ENSG00000228550, ENSG00000228589, ENSG00000228590, ENSG00000228600, ENSG00000228601, ENSG00000228624,
ENSG00000228750, ENSG00000228791, ENSG00000228801, ENSG00000228807, ENSG00000228839, ENSG00000228848, ENSG00000228897, ENSG00000228917, ENSG00000228956, ENSG00000228959, ENSG00000229046, ENSG00000229093, ENSG00000229140, ENSG00000229228, ENSG00000229291, ENSG00000229365, ENSG00000229386, ENSG00000229485, ENSG00000229539, ENSG00000229559, ENSG00000229582, ENSG00000229590, ENSG00000229647, ENSG00000229666, ENSG00000229694,
ENSG00000229715, ENSG00000229723, ENSG00000229766, ENSG00000229782, ENSG00000229814, ENSG00000229836, ENSG00000229862, ENSG00000229921, ENSG00000229931, ENSG00000229970, ENSG00000229976, ENSG00000230021, ENSG00000230022, ENSG00000230039, ENSG00000230084, ENSG00000230091, ENSG00000230097, ENSG00000230122, ENSG00000230155, ENSG00000230182, ENSG00000230185, ENSG00000230309, ENSG00000230434, ENSG00000230438, ENSG00000230530,
ENSG00000230555, ENSG00000230570, ENSG00000230593, ENSG00000230612, ENSG00000230614, ENSG00000230641, ENSG00000230690, ENSG00000230695, ENSG00000230710, ENSG00000230731, ENSG00000230866, ENSG00000230910, ENSG00000230918, ENSG00000230931, ENSG00000230980, ENSG00000231004, ENSG00000231031, ENSG00000231072, ENSG00000231100, ENSG00000231147, ENSG00000231167, ENSG00000231170, ENSG00000231187, ENSG00000231188, ENSG00000231222,
ENSG00000231232, ENSG00000231265, ENSG00000231294, ENSG00000231304, ENSG00000231362, ENSG00000231369, ENSG00000231381, ENSG00000231398, ENSG00000231424, ENSG00000231441, ENSG00000231467, ENSG00000231471, ENSG00000231547, ENSG00000231566, ENSG00000231584, ENSG00000231699, ENSG00000231707, ENSG00000231764, ENSG00000231770, ENSG00000231793, ENSG00000231799, ENSG00000231840, ENSG00000231856, ENSG00000231888, ENSG00000231909,
ENSG00000231916, ENSG00000231920, ENSG00000232022, ENSG00000232044, ENSG00000232065, ENSG00000232098, ENSG00000232104, ENSG00000232117, ENSG00000232200, ENSG00000232273, ENSG00000232298, ENSG00000232354, ENSG00000232412, ENSG00000232455, ENSG00000232498, ENSG00000232502, ENSG00000232504, ENSG00000232608, ENSG00000232647, ENSG00000232725, ENSG00000232807, ENSG00000232912, ENSG00000232947, ENSG00000232963, ENSG00000232983,
ENSG00000233010, ENSG00000233020, ENSG00000233038, ENSG00000233058, ENSG00000233098, ENSG00000233108, ENSG00000233117, ENSG00000233203, ENSG00000233246, ENSG00000233255, ENSG00000233307, ENSG00000233383, ENSG00000233396, ENSG00000233433, ENSG00000233483, ENSG00000233491, ENSG00000233492, ENSG00000233509, ENSG00000233529, ENSG00000233547, ENSG00000233581, ENSG00000233626, ENSG00000233672, ENSG00000233695, ENSG00000233723,
ENSG00000233797, ENSG00000233806, ENSG00000233825, ENSG00000233850, ENSG00000233858, ENSG00000233871, ENSG00000233952, ENSG00000233975, ENSG00000234076, ENSG00000234091, ENSG00000234102, ENSG00000234122, ENSG00000234159, ENSG00000234174, ENSG00000234177, ENSG00000234233, ENSG00000234336, ENSG00000234350, ENSG00000234352, ENSG00000234354, ENSG00000234476, ENSG00000234502, ENSG00000234535, ENSG00000234624, ENSG00000234636,
ENSG00000234663, ENSG00000234685, ENSG00000234688, ENSG00000234721, ENSG00000234784, ENSG00000234789, ENSG00000234962, ENSG00000234983, ENSG00000235013, ENSG00000235021, ENSG00000235042, ENSG00000235043, ENSG00000235058, ENSG00000235064, ENSG00000235079, ENSG00000235088, ENSG00000235108, ENSG00000235121, ENSG00000235141, ENSG00000235151, ENSG00000235181, ENSG00000235189, ENSG00000235214, ENSG00000235237, ENSG00000235278,
ENSG00000235280, ENSG00000235297, ENSG00000235354, ENSG00000235386, ENSG00000235424, ENSG00000235461, ENSG00000235494, ENSG00000235645, ENSG00000235665, ENSG00000235677, ENSG00000235910, ENSG00000235911, ENSG00000235944, ENSG00000235945, ENSG00000235988, ENSG00000236008, ENSG00000236021, ENSG00000236080, ENSG00000236107, ENSG00000236153, ENSG00000236168, ENSG00000236172, ENSG00000236200, ENSG00000236269, ENSG00000236278,
ENSG00000236333, ENSG00000236417, ENSG00000236447, ENSG00000236527, ENSG00000236540, ENSG00000236591, ENSG00000236617, ENSG00000236677, ENSG00000236790, ENSG00000236807, ENSG00000236816, ENSG00000236894, ENSG00000236939, ENSG00000236953, ENSG00000236963, ENSG00000237054, ENSG00000237074, ENSG00000237118, ENSG00000237205, ENSG00000237265, ENSG00000237352, ENSG00000237389, ENSG00000237398, ENSG00000237436, ENSG00000237499,
ENSG00000237517, ENSG00000237540, ENSG00000237550, ENSG00000237580, ENSG00000237590, ENSG00000237646, ENSG00000237662, ENSG00000237674, ENSG00000237716, ENSG00000237854, ENSG00000237864, ENSG00000237877, ENSG00000237934, ENSG00000237945, ENSG00000237980, ENSG00000238018, ENSG00000238021, ENSG00000238045, ENSG00000238058, ENSG00000238063, ENSG00000238123, ENSG00000238132, ENSG00000238164, ENSG00000238165, ENSG00000238166,
ENSG00000238257, ENSG00000238266, ENSG00000238286, ENSG00000238290, ENSG00000239207, ENSG00000239332, ENSG00000239405, ENSG00000239453, ENSG00000239503, ENSG00000239523, ENSG00000239527, ENSG00000239544, ENSG00000239600, ENSG00000239828, ENSG00000239911, ENSG00000239969, ENSG00000239985, ENSG00000240002, ENSG00000240006, ENSG00000240050, ENSG00000240063, ENSG00000240216, ENSG00000240328, ENSG00000240477, ENSG00000240489,
ENSG00000240568, ENSG00000240695, ENSG00000240708, ENSG00000240761, ENSG00000240790, ENSG00000240875, ENSG00000241098, ENSG00000241146, ENSG00000241228, ENSG00000241358, ENSG00000241690, ENSG00000241754, ENSG00000241907, ENSG00000241990, ENSG00000242073, ENSG00000242136, ENSG00000242242, ENSG00000242244, ENSG00000242292, ENSG00000242314, ENSG00000242324, ENSG00000242366, ENSG00000242488, ENSG00000242703, ENSG00000242948,
ENSG00000242953, ENSG00000242960, ENSG00000243022, ENSG00000243024, ENSG00000243038, ENSG00000243193, ENSG00000243280, ENSG00000243287, ENSG00000243479, ENSG00000243501, ENSG00000243514, ENSG00000243531, ENSG00000243583, ENSG00000243802, ENSG00000243810, ENSG00000243828, ENSG00000243993, ENSG00000244036, ENSG00000244153, ENSG00000244171, ENSG00000244183, ENSG00000244239, ENSG00000244286, ENSG00000244300, ENSG00000244301,
ENSG00000244513, ENSG00000244541, ENSG00000244560, ENSG00000244573, ENSG00000244619, ENSG00000244627, ENSG00000244668, ENSG00000244879, ENSG00000245281, ENSG00000245322, ENSG00000245330, ENSG00000245468, ENSG00000245526, ENSG00000245552, ENSG00000245694, ENSG00000245750, ENSG00000245768, ENSG00000245904, ENSG00000245910, ENSG00000245958, ENSG00000246095, ENSG00000246250, ENSG00000246263, ENSG00000246283, ENSG00000246323

Factor: FOXO1 (forkhead box O1)
